Set: hsa-miR-4761-3p
Species: Homo sapiens
Database: Harmonizome dataset TargetScan Predicted Nonconserved microRNA Targets
Link: http://www.targetscan.org/cgi-bin/targetscan/vert_70/targetscan.cgi?mirg=hsa-miR-4761-3p
Set type: microRNA
Association: target gene-microRNA associations predicted using nonconserved miRNA seed sequences
Measurement: association by computational motif search

Genes (328):
SCGB3A2, CACNG8, FRMPD2, CDY1B, TMEM116, ZNF689, LARGE1, PRELID3B, SMIM17, PRKX, STRBP, HLA-DPA1, LOC100287036, LCORL, UBE2Z, PPP1R8, PNRC2, FRRS1, PRORP, LRRC69, CDY1, EFCAB5, VPS13C, KRT35, STEEP1,
RAB25, FAHD1, ALS2, PKIA, DBT, TBC1D5, KLHL15, EPPIN-WFDC6, CFAP91, IL1R1, C9orf57, INTS2, AFG1L, PRNP, ZNF709, ATG5, GPR162, SEMA3D, SLC38A9, LHCGR, HMGB3, ACER3, OSBPL1A, NATD1, PTGES3,
SARAF, OAS2, HID1, KDM4B, HSPA12A, TMEM214, SRRM1, TMEM14EP, APOD, ZNF584, RNF180, H2BW2, PPT1, LYPD5, ADAP2, COL6A3, ANKMY2, EHD3, SACK1C, GPIHBP1, CDR2, AGPAT4, CCDC97, PHKA2, ASB7,
KANSL3, PLCH1, TUBG2, MCCD1, CCDC22, GCSH, ZNF736, ID2, RNFT2, ZC3HAV1, IL18R1, CZIB, SLC35F6, DHX35, UQCRB, SCN7A, MRO, FAM216B, ZNF816-ZNF321P, EID3, ZSCAN25, EMX2, SRP14, QRFPR, SNRNP25,
DENND1A, CKAP2, ESX1, DST, NT5DC1, DYNAP, CD247, SEL1L3, ZNF546, MYEF2, PTGIS, DESI1, ZNF93, ZNF655, SLC35F2, RBM15B, SLC26A7, APOOL, IFFO2, DCAF4L1, DHRSX, MPIG6B, HMHB1, CHMP4A, RPGR,
PDCD2, FAM222B, RUBCNL, PPP3CA, RSL24D1, SNX1, RFWD3, CA8, CACNB4, TVP23C, MMRN2, TPH2, EDEM1, ETV3L, MAL, ERBIN, CDC42EP3, ADAMTS6, FAR2, ATP10D, ESCO1, ERCC6L2, CEACAM19, MORC1, RPN1,
EFHC2, UGT8, SCD5, GALNT13, TNKS2, EFCAB13, SCUBE1, PLEKHA8, CTSA, NUTM2D, CEP135, ZNF69, MOCS1, ANKRD22, STIMATE, TSPAN12, RAD51AP1, GADD45A, ARPP19, MBNL1, TMPRSS11A, PRXL2B, IL17A, POGLUT1, RB1CC1,
WNT5B, DCST1, MIS12, ESR1, PPP1R12A, MASP1, CMKLR1, SLC22A23, HEY2, SMCHD1, FBXO9, ZNF440, HNRNPD, C1QTNF7, CMAS, CNTFR, AASS, CIBAR2, GPKOW, SPATS2L, ELAPOR1, COG2, FLT4, SLC4A8, DMRT3,
LYVE1, AKAP19, PAX3, RNF14, FBN1, TSPYL6, CLYBL, ZC3H15, OTULINL, B4GALNT2, MBD2, ALPK3, PSMA2, GSG1, FLII, FAM234B, SNX13, OCM2, TNFRSF19, H3-3B, BNIPL, CD302, MSN, CTDSPL, RELL1,
SPTLC2, PRTFDC1, CEP126, PKD2, IGSF11, ZDHHC22, PSMB6, LY75-CD302, SMIM43, ZSCAN31, SP7, EPHA10, SYNJ2, GPX5, DNTTIP2, ADD1, GORAB, ZNF780A, NAAA, ANOS1, IFRD2, C17orf67, CD93, ZFAND6, OCM,
ZNF84, ZBTB24, B3GALNT1, RMP64, HMGCS1, NMNAT1, HHAT, EDEM3, CHMP1B, VPS13B, PPP6R3, TLL2, USH2A, RAVER2, VWA5A, ZNF250, MAT2B, TARDBP, GRK6, DCAF16, BCL2L2, KRT77, ITGA2, NTRK2, KCNA3,
ZDHHC13, USP48, KLK7, PTGER3, PTGER2, STAM, HIPK1, CRYGN, MAGI1, HAO2, EDN2, CLEC4M, KIAA1210, TMLHE, SNCAIP, PGS1, FBXL5, MYCL, DIO2, TLDC2, SLC38A4, CDC42, GTF2A2, AFG2A, BAMBI,
TBR1, PRLHR, EVC, REPS1, LINC01565, SLC10A7, PPP1R12B, FAM153A, PLCL1, KBTBD13, IDI2, PABIR3, ECSIT, STK3, RAB2B, DIS3, BMP2K, ARL14EP, OR9Q1, SASH3, HOXB9, KICS2, EXOC1, MACC1, ZNF638,
FUT8, TMEM123, MEGF11
